regulation of protein processing
Homo sapiens, Harmonizome dataset GO Biological Process Annotations 2025

Any process that modulates the frequency, rate or extent of protein processing, any protein maturation process achieved by the cleavage of a peptide bond or bonds within a protein. (Gene Ontology, GO_0070613)

Link: http://amigo.geneontology.org/amigo/term/GO:0070613
Set type: biological process
Association: gene-biological process associations from curated gene annotations
Measurement: association by literature curation

Genes (26):
- ACP4 (acid phosphatase 4)
- ADAM8 (ADAM metallopeptidase domain 8)
- ANGPTL8 (angiopoietin like 8)
- ASTL (astacin like metalloendopeptidase)
- BAG2 (BAG cochaperone 2)
- CCBE1 (collagen and calcium binding EGF domains 1)
- CHAC1 (ChaC glutathione specific gamma-glutamylcyclotransferase 1)
- CLN3 (CLN3 lysosomal/endosomal transmembrane protein, battenin)
- GAS1 (growth arrest specific 1)
- LRRK2 (leucine rich repeat kinase 2)
- MAGEA3 (MAGE family member A3)
- NKD2 (NKD inhibitor of Wnt signaling pathway 2)
- NLRC4 (NLR family CARD domain containing 4)
- NLRP7 (NLR family pyrin domain containing 7)
- PLAU (plasminogen activator, urokinase)
- PLAUR (plasminogen activator, urokinase receptor)
- PRNP (prion protein (Kanno blood group))
- PRSS37 (serine protease 37)
- RHBDD1 (rhomboid domain containing 1)
- RNF139 (ring finger protein 139)
- RUNX1 (RUNX family transcription factor 1)
- SERPINE2 (serpin family E member 2)
- SNX12 (sorting nexin 12)
- TNP1 (transition protein 1)
- TNP2 (transition protein 2)
- USP17L2 (ubiquitin specific peptidase 17 like family member 2)
